# Downregulation Of ERBB4 Signaling R-HSA-1253288

Organism: Homo sapiens
Source: Enrichr library Reactome 2022
Set type: genes taking part in a curated pathway
Resource: https://reactome.org/download-data

Genes (9):
- ERBB4 (erb-b2 receptor tyrosine kinase 4)
- ITCH (itchy E3 ubiquitin protein ligase)
- NEDD4 (NEDD4 E3 ubiquitin protein ligase)
- RPS27A (ribosomal protein S27a)
- SRC (SRC proto-oncogene, non-receptor tyrosine kinase)
- UBA52 (ubiquitin A-52 residue ribosomal protein fusion product 1)
- UBB (ubiquitin B)
- UBC (ubiquitin C)
- WWP1 (WW domain containing E3 ubiquitin protein ligase 1)
